MNX1-AS1 (MNX1 antisense RNA 1)
Homo sapiens, LncTarD

Positively regulated targets (10):
- MAPK8 (mitogen-activated protein kinase 8): Cervical cancer, phosphorylation, cancer progression(+);MAPK signaling pathway(+); PMID 30302806
- SEC61A1 (SEC61 translocon subunit alpha 1): Colon adenocarcinoma, ceRNA(miR-218-5p), cancer progression(+); PMID 30362161
- MAPK3 (mitogen-activated protein kinase 3): Cervical cancer, phosphorylation, cancer progression(+);MAPK signaling pathway(+); PMID 30302806
- BCL2 (BCL2 apoptosis regulator): Gastric cancer, ceRNA(miR-6785-5p), cancer progression(+);cell proliferation(+);cell migration(+);cell invasion(+); PMID 31924214
- BCL9 (BCL9 transcription coactivator): Laryngeal squamous cell carcinoma, ceRNA(miR-744-5p), cell migration(+);angiogenesis(+);beta-catenin signaling pathway(+);cell growth(+); PMID 33821684
- STAT3 (signal transducer and activator of transcription 3): Colorectal cancer, cell migration(+);cell invasion(+); PMID 31599415
- COMMD8 (COMM domain containing 8): Hepatocellular carcinoma, ceRNA(miR-218-5p), cell proliferation(+);cell invasion(+);cell migration(+); PMID 30982576
- SIRT1 (sirtuin 1): Oesophageal squamous cell carcinoma, ceRNA(miR-34a), cell proliferation(+);cell migration(+);cell invasion(+);apoptosis process(-);cell cycle(+); PMID 31170665
- MAPK1 (mitogen-activated protein kinase 1): Cervical cancer, phosphorylation, cancer progression(+);MAPK signaling pathway(+); PMID 30302806
- RAB1A (RAB1A, member RAS oncogene family): Urinary bladder cancer, ceRNA(miR-218-5p, cell proliferation(+);cell migration(+);cell invasion(+);epithelial to mesenchymal transition(+);cell growth(+);cell metastasis(+); PMID 31843814

Negatively regulated targets (3):
- BTG2 (BTG anti-proliferation factor 2): Gastric cancer, transcriptional regulation, cancer progression(+);cell proliferation(+);cell migration(+);cell invasion(+); PMID 31924214
- CDKN1A (cyclin dependent kinase inhibitor 1A): Gastric cancer, transcriptional regulation, cell invasion(+);cell migration(+); PMID 31210302
- KISS1 (KiSS-1 metastasis suppressor): Osteosarcoma, cell proliferation(+);cell invasion(+); PMID 31364121
